Gene set: betaxolol
Species: Homo sapiens
Database: Harmonizome dataset GeneRIF Biological Term Annotations
Description: A propanolamine that is 3-aminopropane-1,2-diol in which the hydrogen of the primary hydoxy is substituted by a 4-[2-(cyclopropylmethoxy)ethyl]phenyl group and one of the hydrogens attached to the amino group is substituted by isopropyl. It is a selective beta1-receptor blocker and is used in the treatment of glaucoma as well as hypertension, arrhythmias, and coronary heart disease. It is also used to reduce non-fatal cardiac events in patients with heart failure. (Chemical Entities of Biological Interest Ontology, CHEBI_3082)
Set type: biological term
Association: gene-biological term associations from literature-supported statements describing functions of genes
Measurement: association by literature curation

Genes (2):
ADRB1 CYP2D6
